BEAN1-AS1
Homo sapiens, Enrichr library lncHUB lncRNA Co-Expression

Set type: genes whose expression correlates most with the named gene across public RNA-seq samples
Resource: https://amp.pharm.mssm.edu/lnchub/

Genes (100):
ACVR1, ADGRG1, ALOX5, APLP2, ATP13A4, AZIN2, BEAN1, BMAL1, CAPG, CATSPER1, CC2D1B, CCDC9B, CD63, CKLF, CKLF-CMTM1, CLCN7, CLEC16A, CMTM1, CMTM3, COL8A1, CTSB, DAPK2, DCBLD2, DCSTAMP, DEF8,
DOCK3, DTX4, DUSP6, EPHA4, FAM20A, FAM3C, FBXL9P, FHOD1, FN1, FSCN2, GABRB2, GRAMD2B, ITGA3, ITGB3, KCNQ3, KIFC3, KLHL2, LIMK1, LMF1, LMO3, LTBP3, LURAP1, MAMLD1, MAPKAPK3, MC1R,
MDFIC, MGRN1, NAB2, NAV2, NICN1, NKX2-1, NOD1, NPC2, ORAI2, PARP3, PDLIM4, PHC2, PHF1, PI4K2A, PLA2G15, PROS1, PTCHD4, PTPRE, PTTG1IP, RASA1, RILPL1, S100A13, S100A5, SAMD4A, SFXN3,
SLC12A4, SLC17A5, SLC27A1, SLC27A6, SLC34A2, SLC9A5, SMIM29, SNX1, SPRING1, ST3GAL5, STK32A, SYT12, TCERG1L, TCF25, TK2, TMEM163, TMEM43, TNFRSF10C, TNFRSF12A, TPCN1, TRAK2, TSPAN4, VPS11, ZMAT3, ZNF319
